microRNA set: FAM98B
Species: Homo sapiens
Database: miEAA, miRTarBase mature

microRNAs (18):
hsa-miR-149-5p, hsa-miR-155-5p, hsa-miR-29a-5p, hsa-miR-3671, hsa-miR-4453, hsa-miR-4538, hsa-miR-4659a-3p, hsa-miR-4659a-5p, hsa-miR-4659b-3p, hsa-miR-4659b-5p, hsa-miR-4666a-5p, hsa-miR-4728-3p, hsa-miR-4762-5p, hsa-miR-5579-3p, hsa-miR-607, hsa-miR-676-5p, hsa-miR-6875-3p, hsa-miR-8075
